GO term: phosphatidylinositol-3,5-bisphosphate 5-phosphatase activity
Species: Canis lupus familiaris
Database: Gene Ontology annotations
Description: Catalysis of the reaction: a 1,2-diacyl-sn-glycero-3-phospho-(1D-myo-inositol-3,5-bisphosphate) + H2O = a 1,2-diacyl-sn-glycero-3-phospho-(1D-myo-inositol-3-phosphate) + phosphate.
Identifier: GO:0043813
Synonyms: phosphatidylinositol 3,5-bisphosphate 5-phosphatase activity
Parent terms: is a phosphatidylinositol phosphate 5-phosphatase activity; is a phosphatidylinositol-3,5-bisphosphate phosphatase activity
Aspect: molecular function
Evidence codes: IBA biological aspect of ancestor; IEA electronic annotation

Genes annotated directly (1):
- FIG4 (FIG4 phosphoinositide 5-phosphatase): enables, IEA; IBA
